# WBSCR22

Organism: Homo sapiens
Source: Harmonizome dataset Pathway Commons Protein-Protein Interactions
Set type: interacting protein
Association: protein-protein associations from low-throughput or high-throughput protein-protein interaction data
Measurement: association by data aggregation

Williams Beuren syndrome chromosome region 22. This gene encodes a protein containing a nuclear localization signal and an S-adenosyl-L-methionine binding motif typical of methyltransferases, suggesting that the encoded protein may act on DNA methylation. This gene is deleted in Williams syndrome, a multisystem developmental disorder caused by the deletion of contiguous genes at 7q11.23. Alternatively spliced transcript variants have been found. [provided by RefSeq, Feb 2011] (NCBI Entrez Gene Database, 114049)

Genes (518):
DNAJC9 PTBP3 U2AF2 SEPTIN2 ASPH CPSF7 MRPS14 SUB1 EIF2S3 DDX3Y EFTUD2 RPS3 LUC7L2 RPS15A TIA1 EHHADH SRPRB HNRNPM CWF19L1 SYNCRIP MPHOSPH10 SRSF7 BUD31 LAD1 RBM42
SREK1 MRPS18C PKP3 ERI1 POLD3 ZRANB2 CPSF3 NOA1 EMG1 H1-0 RFC4 RPS6 ZNF787 HNRNPAB ZCCHC3 DDX17 NPM1 DARS2 MRPS34 REM1 ZMYM3 POLR2B HDLBP RPL24 HMGB3
PBXIP1 EIF4G1 SRSF9 DHX16 EIF3H SF3B2 LRRC59 TSLIG2 EIF3C CPT1A RPS8 PRKAB1 ANXA2 MRPS35 NSRP1 LSM7 HNRNPK YARS2 KARS1 SRSF2 FGFBP1 EWSR1 RPS28 LSM3 EXOSC6
ATP5PB EXOSC5 NUDT21 U2AF1 CAMK2G RRP12 DDX21 LIG3 HNRNPL MRPS23 DHX9 DECR1 RPL23 HNRNPF NUSAP1 YWHAQ SGPL1 GEMIN5 HNRNPA2B1 XRCC5 RARS1 USP10 ALYREF HNRNPH1 H4C6
LUC7L LDHA FOS TRMT6 DRG1 DPY30 RPL35 CPSF2 SOX15 KPNA2 MOGS EIF3B XRCC6 DBR1 RASAL3 RPL17 POLR2I CDC5L RPS18 VCP YTHDF3 LARP4 NPLOC4 SAFB2 RBM26
RPL26 EIF3A MTHFD1 NMT1 TUFM PSPC1 CHCHD1 EIF3M RBM22 RSL1D1 DDX18 RPS4X RPS4Y2 RBM10 DUS3L MCM5 POLD1 PABPC1 SHMT2 PRPF4 FN1 TAF15 ACLY MRPS18B HMGB1
PABPC4 HNRNPDL RPL8 THRAP3 NSUN2 LARP4B OAS1 DHX15 GTF2B CAPRIN1 PUF60 H1-10 API5 RECQL HSPA1B ATIC SNRNP70 SDAD1 SRSF4 MARS1 H1-5 MRPS9 MGME1 IGF2BP1 TXN
MARCKSL1 STRAP MAP1S TAF1 EXOSC4 RFC5 GTPBP10 TOX4 TUBB SNRPB2 RNMT DAZAP1 NXF1 IGF2BP3 AUH HSD17B4 HNRNPR AIMP2 KCNAB2 PRRC2C RPL38 DDX47 PKN1 SRSF6 RPS21
RPS10 HNRNPH3 SUPT5H RPL23A H1-2 RPL32 NELFB FIP1L1 RPP30 MSH2 HNRNPA1 TSLIG3A G3BP1 SEC31B RPL19 MSH6 HNRNPLL RANBP2 SMU1 RPL27A FUS RPL3 NOB1 ASCC3 C19orf53
CPSF1 COLGALT1 BYSL TBL2 RPS17 HSPA8 POLR2C CSTF3 RPP38 SNRPA YTHDF2 CAVIN1 ADD1 SF3B5 SNRNP200 RARS2 UBC DHX8 WDR74 IQGAP1 PCBP1 RPL22 IK RPS2 SNRPD2
MCM3 SEPTIN9 TARDBP EEF1E1 KCTD12 AIMP1 PRKDC MRPS11 RTRAF GVINP1 TRMT2A RPS29 HNRNPD POLRMT QARS PPP1R10 TMEM214 SRSF11 RBM19 CPSF6 FEN1 FBL EIF3I RPS24 PPIP5K1
LARP1 HNRNPUL2 H3-3A PRPF19 TRMT61A SMARCC1 IFI16 MRPS28 POLR2E EIF3K HEXIM2 SRP9 MTHFD1L POLR2A RPL10 EML4 H1-4 EIF3F ZC3HAV1 DDX42 GTF2E2 SART1 SLIRP RPS23 CTNND1
KPNB1 ILF3 MARCKS CSTF2 EIF3D PUS7L DDX3X CCDC88C PRPF31 RPSA ASF1A EIF4H SPATS2L NOP14 POLR3A CELF2 TSLIG3B PDF TRIM29 RPL31 U2SURP SNRPA1 RBM27 TOE1 MICU1
RPS26 CSDE1 FMR1 HNRNPC LSM2 RBM14 THOC2 TP53 NFATC2IP NONO CUL3 RPL15 POLD2 SSBP1 LSM1 RBM15 TFPI LSM14A PNO1 PTBP1 DKC1 SUMO2 ASF1B MAX RBMX
GUF1 ERH MTDH LDHB HNRNPA3 PARP1 MATR3 ILF2 UHRF1 HNRNPA0 SRSF5 LARP1B DARS1 RPS13 RPS11 BCLAF1 DDX50 ONECUT1 LYZ DTYMK ARHGEF2 ELAVL1 MRM1 PUS7 LSM6
KHSRP ARRB1 RPS15 RPL7A EPB41L2 TRMT112 EIF3L RBM39 ADD3 KHDRBS1 SLC25A3 DAP3 SF3A3 TFAM XRN2 DDX1 S100A10 SRP14 MPO MED1 A1CF PCBP2 TRIM25 IARS1 PES1
DIS3 RPS27 SF3A2 DDX55 SUPT4H1 PHLPP1 CDC42 RFC1 MTREX POLR2H CCAR1 CRYBG1 PECR TRA2B EIF3G SNRPD3 RFC3 PPIL4 NOP53 EIF3E EIF2S2 RPS25 MAP4 PPP1CA SF3B1
CFAP410 SNRPD1 NOP9 COL17A1 UBAP2L GAR1 RPS12 SRSF3 EPRS1 NAA38 RPS9 CKAP5 RPS3A FASTKD2 ATP5F1C FUBP1 RPL5 LRPPRC PEG3 DDX54 HADHA DDX6 RTCA USP7 POLDIP3
PRRC2A PLK1 C1QBP GAPDH PRMT1 SF3B3 G3BP2 MRPS2 CIRBP POLR1C SND1 MYC RTCB CKAP4 PLEC PTCD3 CELF1 RPL37 HADHB TFB2M GTPBP4 HNF4A TRIM28 RPL26L1 DDX46
IGF2BP2 EIF2S1 HMGB2 NOLC1 FXR1 ZC3H4 PABPN1 POP5 AHNAK HKDC1 ATAD3A SRSF1 GTF2I HNRNPU LARS1 SSB NOP16 FUBP3 NUCLEOLIN TCP1 SRRT RPL36A USP39 HTATSF1 MRPS27
KIF2A LSM14B HSPA9 DDX5 ZC3H15 SFPQ MRPS31 CNBP HEXIM1 SF3A1 COBLL1 RPS14 PEG10 EIF4B RFC2 RBM12 SERBP1 RPS7

Link: http://www.ncbi.nlm.nih.gov/gene/114049
